Heinz body anemia
Xenopus laevis, Alliance of Genome Resources disease annotations

A congenital nonspherocytic hemolytic anemia characterized by nonspherocytic hemolytic anemia of Dacie type I with Heinz bodies seen in erythrocytes after splenectomy that has material basis in heterozygous mutation in the HBA1, HBA2 or HBB genes on chromosome 11p15.4, 16p13.3, and 16p13.3, respectively.

Identifier: DOID:0111363
Synonyms: Heinz Body Anemias; Heinz Body Hemolytic Anemia
Parent terms: is a autosomal dominant disease; is a congenital nonspherocytic hemolytic anemia
Evidence codes: IEA electronic annotation

Associated genes (5):
- hba2.S (hemoglobin subunit alpha 2 S homeolog): implicated via orthology, IEA based on HBA2 (Hsa)
- hba1.S (hemoglobin subunit alpha 1 S homeolog): implicated via orthology, IEA based on HBA1 (Hsa)
- gsr.L (glutathione reductase L homeolog): marker via orthology, IEA based on GSR (Hsa)
- hba1.L (hemoglobin subunit alpha 1 L homeolog): implicated via orthology, IEA based on HBA1 (Hsa)
- hba2.L (hemoglobin subunit alpha 2 L homeolog): implicated via orthology, IEA based on HBA2 (Hsa)
